Organism: Homo sapiens
Source: KEA3, NetworKIN library
Content: substrates predicted by NetworKIN

Predicted substrates (8):
- CDCA8 (cell division cycle associated 8)
- INCENP (inner centromere protein)
- AURKC (aurora kinase C)
- ZCCHC7 (zinc finger CCHC-type containing 7)
- EPN1 (epsin 1)
- AURKB (aurora kinase B)
- TACC2 (transforming acidic coiled-coil containing protein 2)
- STK11IP (serine/threonine kinase 11 interacting protein)

Kinase: AuroraC
